Gene list: cellular bud
Species: Homo sapiens
Database: Harmonizome dataset COMPARTMENTS Text-mining Protein Localization Evidence Scores
Description: A protuberance from a cell of an organism that reproduces by budding, which will grow larger and become a separate daughter cell after nuclear division, cytokinesis, and cell wall formation (when appropriate). The daughter cell may completely separate from the mother cell, or the mother and daughter cells may remain associated. (Gene Ontology, GO_0005933)
Set type: cellular component
Association: protein-cellular component associations from automated text-mining of biomedical literature
Measurement: association by text-mining

Genes (112):
- SEPTIN5 (septin 5)
- SEPTIN7 (septin 7)
- NIM1K (NIM1 serine/threonine protein kinase)
- CDC42 (cell division cycle 42)
- DUSP12 (dual specificity phosphatase 12)
- MSMP (microseminoprotein, prostate associated)
- EXOC3 (exocyst complex component 3)
- SUMO1 (small ubiquitin like modifier 1)
- DUSP8 (dual specificity phosphatase 8)
- EXOC2 (exocyst complex component 2)
- TRIM9 (tripartite motif containing 9)
- EXOC5 (exocyst complex component 5)
- CC2D1B (coiled-coil and C2 domain containing 1B)
- ARHGAP1 (Rho GTPase activating protein 1)
- CDC14A (cell division cycle 14A)
- NAA25 (N-alpha-acetyltransferase 25, NatB auxiliary subunit)
- EXOC6 (exocyst complex component 6)
- EDAR (ectodysplasin A receptor)
- NSMCE2 (NSE2 SUMO ligase component of SMC5/6 complex)
- GPS1 (G protein pathway suppressor 1)
- FBXW7 (F-box and WD repeat domain containing 7)
- RAB40AL (RAB40A like)
- DCTN1 (dynactin subunit 1)
- PSTPIP1 (proline-serine-threonine phosphatase interacting protein 1)
- BUD13 (BUD13 spliceosome associated protein)
- AMPH (amphiphysin)
- CDC42EP5 (CDC42 effector protein 5)
- NKX3-1 (NK3 homeobox 1)
- DNAH12 (dynein axonemal heavy chain 12)
- DNAH14 (dynein axonemal heavy chain 14)
- PIKFYVE (phosphoinositide kinase, FYVE-type zinc finger containing)
- RAP2B (RAP2B, member of RAS oncogene family)
- SAR1A (secretion associated Ras related GTPase 1A)
- ARF3 (ARF GTPase 3)
- RAB1B (RAB1B, member RAS oncogene family)
- DNAH5 (dynein axonemal heavy chain 5)
- DYNC1H1 (dynein cytoplasmic 1 heavy chain 1)
- SFTPA1 (surfactant protein A1)
- WIPF1 (WAS/WASL interacting protein family member 1)
- MOB2 (MOB kinase activator 2)
- DNAH9 (dynein axonemal heavy chain 9)
- MYO5A (myosin VA)
- PTCH2 (patched 2)
- PLB1 (phospholipase B1)
- ACKR5 (atypical chemokine receptor 5)
- MARK1 (microtubule affinity regulating kinase 1)
- STK38 (serine/threonine kinase 38)
- PHACTR1 (phosphatase and actin regulator 1)
- EXOSC2 (exosome component 2)
- CC2D1A (coiled-coil and C2 domain containing 1A)
- PFN4 (profilin family member 4)
- VAC14 (VAC14 component of PIKFYVE complex)
- VPS8 (VPS8 subunit of CORVET complex)
- PFN2 (profilin 2)
- PPP3CA (protein phosphatase 3 catalytic subunit alpha)
- RPL27 (ribosomal protein L27)
- PFN1 (profilin 1)
- RAC2 (Rac family small GTPase 2)
- HOXB7 (homeobox B7)
- PPP1R7 (protein phosphatase 1 regulatory subunit 7)
- MYO5C (myosin VC)
- DDX4 (DEAD-box helicase 4)
- DIS3 (DIS3 exosome endoribonuclease and 3'-5' exoribonuclease)
- HLA-DMA (major histocompatibility complex, class II, DM alpha)
- UBA2 (ubiquitin like modifier activating enzyme 2)
- SNW1 (SNW domain containing 1)
- ANLN (anillin, actin binding protein)
- WNT3 (Wnt family member 3)
- ACIN1 (apoptotic chromatin condensation inducer 1)
- SHD (Src homology 2 domain containing transforming protein D)
- FMN1 (formin 1)
- WNT10B (Wnt family member 10B)
- H3-5 (H3.5 histone)
- SEPTIN11 (septin 11)
- VPS36 (vacuolar protein sorting 36 homolog)
- GRIK4 (glutamate ionotropic receptor kainate type subunit 4)
- MCF2 (MCF.2 cell line derived transforming sequence)
- PIAS3 (protein inhibitor of activated STAT 3)
- KLK15 (kallikrein related peptidase 15)
- SUPT4H1 (SPT4 homolog, DSIF elongation factor subunit)
- RER1 (retention in endoplasmic reticulum sorting receptor 1)
- NUF2 (NUF2 component of NDC80 kinetochore complex)
- SEPTIN6 (septin 6)
- CHFR (checkpoint with forkhead and ring finger domains)
- PTPA (protein phosphatase 2 phosphatase activator)
- PLEK (pleckstrin)
- WAS (WASP actin nucleation promoting factor)
- CDC34 (cell division cycle 34, ubiquitin conjugating enzyme)
- TNC (tenascin C)
- ATR (ATR checkpoint kinase)
- MBL2 (mannose binding lectin 2)
- BIN1 (bridging integrator 1)
- MYO5B (myosin VB)
- EXOC7 (exocyst complex component 7)
- SUPT5H (SPT5 homolog, DSIF elongation factor subunit)
- CSN1S1 (casein alpha s1)
- RAD17 (RAD17 checkpoint clamp loader component)
- CALM3 (calmodulin 3)
- ALPI (alkaline phosphatase, intestinal)
- CALM1 (calmodulin 1)
- CALM2 (calmodulin 2)
- ARF1 (ARF GTPase 1)
- UBE2D2 (ubiquitin conjugating enzyme E2 D2)
- SH3GL2 (SH3 domain containing GRB2 like 2, endophilin A1)
- DDX47 (DEAD-box helicase 47)
- CA6 (carbonic anhydrase 6)
- CHMP4A (charged multivesicular body protein 4A)
- KLHL2 (kelch like family member 2)
- DNAJC6 (DnaJ heat shock protein family (Hsp40) member C6)
- SIRT7 (sirtuin 7)
- APH1A (aph-1A gamma-secretase subunit)
- SIRT4 (sirtuin 4)
